factor XII deficiency
Xenopus tropicalis, Alliance of Genome Resources disease annotations

A blood coagulation disease that is characterized by prolonged PTT time without clinical symptoms, and has material basis in a mutation in the F12 gene on chromosome 5q33.

Identifier: DOID:2231
Synonyms: Coagulation Factor 12 Deficiency; F12 deficiency; factor 12 deficiencies; Factor 12 Deficiency; factor XII deficiencies; factor XII deficiency disease
Parent terms: is a autosomal recessive disease; is a hemorrhagic disease; is a Inherited Blood Coagulation Disease; is a Coagulation Protein Disorders
Evidence codes: IEA electronic annotation

Associated genes (1):
- f12 (coagulation factor 12 (Hageman factor)): implicated via orthology, IEA based on F12 (Hsa), F12 (Mmu)
